Organism: Mus musculus
Source: miEAA, miRWalk GO mature

microRNAs (24):
mmu-let-7b-5p, mmu-miR-106b-5p, mmu-miR-124-3p, mmu-miR-141-3p, mmu-miR-149-5p, mmu-miR-150-5p, mmu-miR-15a-5p, mmu-miR-17-5p, mmu-miR-19b-3p, mmu-miR-200b-3p, mmu-miR-200c-3p, mmu-miR-20a-5p, mmu-miR-291a-3p, mmu-miR-291b-3p, mmu-miR-294-3p, mmu-miR-295-3p, mmu-miR-301b-3p, mmu-miR-302d-3p, mmu-miR-31-5p, mmu-miR-324-3p, mmu-miR-340-5p, mmu-miR-425-5p, mmu-miR-9-5p, mmu-miR-93-5p

microRNA set: GO2000379 positive regulation of reactive oxygen species metabolic process
